Organism: Homo sapiens
Source: Enrichr library Rummagene signatures
Set type: gene sets mined from supplementary tables of open-access papers
Resource: https://rummagene.com/

Labelled down (202):
FERMT2 ST8SIA3 HNRNPU IQGAP1 SULF1 GCLC PPP3R1 AGPAT5 ZNF880 HIVEP1 TMED5 LEPR TMX3 EPAS1 ADGRL2 FBXO22 MSL2 QKI SCAF1 CDK17 GIGYF2 UST SORBS1 NAV1 FGF7
COQ3 ENPP6 TTC13 CDK5R1 RAD9A ABI1 CEP170 PAX6 SH3TC2 CTSC BRWD1 KLF13 EPN2 CRLF3 CFTR ZMIZ1 MMD HIVEP2 ZFHX4 SMC1A UBR1 PLEKHH2 YWHAG GALNT1 RIOK3
ATAD1 CCDC138 ST8SIA4 SLC30A6 PURB CNOT6 TOP1 HOXA1 PBRM1 NAB1 E2F3 SUPT7L ARL10 RAD21 SPARC TASOR DENND4C YTHDF3 B4GALT3 TENT4B TMPO CCAR1 RECQL FOXP2 TGFBR1
HBS1L MAPK1IP1L RSBN1 PCCB NR2F6 SERBP1 SMIM3 CPAP CLCN5 ELOVL2 RALB ANKRD12 LAMC1 UBR5 SCN1B CHL1 WDR45B GXYLT1 WTAP CDC27 GPATCH8 AAK1 CCDC82 EPHA7 ATP23
MIER1 LSM14A SREK1 TRIM67 TMEM216 ARRDC4 SREK1IP1 DNAJC5 IGFBP1 CHD9 YWHAZ CLINT1 CREB1 ST6GALNAC3 MTURN RBFOX3 TIA1 NIP7 SASS6 ARMC1 ENAH ADRA1A TNRC6B COX8A MYH9
SLC17A5 CLIP1 ERBB4 SMG5 SRGAP2 HNRNPR HOXA5 MBNL1 SLU7 ANKRD52 MTX3 TRIM2 WAPL EBF3 GLIS3 AKAP9 EPC2 RIMKLA ACTC1 LSM5 LRRTM2 CTNNA1 HIPK2 ZDHHC7 CEP135
RBM17 CLTC TIPRL UBE2D2 NOTCH1 VKORC1L1 TBC1D19 CUL5 TEF HP1BP3 SMAD2 UXS1 RNF24 HDLBP DPY19L4 PAK4 BPNT2 FBXW7 SKP1 TMEM94 CLYBL GNPTAB NMT2 MED1 ZC3H6
TET3 GRB2 PHF20L1 DNAJB12 CELF5 AZIN1 TMEM33 ATP6V0A1 MN1 ABCC9 MARK3 LRRC58 RNF169 FAM91A1 PHC3 TRIP12 NFYB TDRD5 KRAS FBXO48 FOXN3 GATA3 CYCS SRFBP1 MECP2
INTS2 ZC3H12B

Gene set: PMC2896697-425939.f1.xls-DOWN-hsa-mir-433
Study: PMC2896697
